Phenotype: resistance to chemicals: increased (phytosphingosine | sphinganine)
Species: Saccharomyces cerevisiae S288C
Database: Saccharomyces Genome Database phenotype annotations
Parent terms: is a resistance to chemicals: increased

Genes whose perturbation gives this phenotype (1):
- PHS1 (enoyl-CoA hydratase PHS1): unspecified, classical genetics PMID:16269340
